# abnormal peroxisomal morphology

Organism: Schizosaccharomyces pombe
Source: PomBase single-locus phenotype annotations

A physical cellular phenotype observed in the vegetative growth phase of the life cycle in which the size, shape, or structure of the peroxisome is abnormal.

Genes whose perturbation gives this phenotype (1):
- dnm1 (dynamin-related GTPase Dnm1): dnm1delta (deletion, microscopy) PMID:18088324

Identifier: FYPO:0000362
Synonyms: abnormal peroxisomal morphology during vegetative growth
Parent terms: is a abnormal subcellular component during vegetative growth
